PMC3029394-pone.0016617.s001.xls-Up-regulated-Table S1 Genes Up-Regulated By SOX2 Over-Expression 2 0-Fold
Homo sapiens, Enrichr library Rummagene signatures

Study: PMC3029394
Set type: gene sets mined from supplementary tables of open-access papers
Resource: https://rummagene.com/

Labelled up (295):
ABI2, ADAM22, ADAM9, ADARB2, ADGRA3, ADM, ALCAM, AMD1, ANGPTL4, ANKRD44, ANXA2, ANXA2P2, APAF1, ARHGAP10, ARHGAP26, ARID5B, ARSJ, ASGR1, ATP11A, BATF3, BAZ2B, BBS7, BCL2, BCL6, BICD1,
BRD2, BTG4, CALB1, CAV1, CAV3, CCDC71, CCDC88A, CCPG1, CD109, CD55, CD69, CDH15, CEMIP2, CHIC2, CHMP4B, CHMP4BP1, CLU, COL17A1, CPEB4, CRACD, CRLF1, CSGALNACT2, CSNK1D, CSRP2, CSTF2T,
CTSC, CX3CL1, CXCL1, CXCL2, CXCL3, CXCL5, CXCL6, CYB5B, CYP26B1, DACT3, DDHD1, DIPK1B, DNAJC18, DOCK7, DST, EDA, EDEM1, EGR1, EIF4G3, ENAH, ENPP1, EPB41L1, EPB41L5, EPDR1, ERP44,
ESM1, EXOC6, F2RL1, F8, FADS1, FAM171B, FAM221A, FAM241A, FAM8A1, FAR1, FBP1, FBXL16, FBXL17, FEM1C, FNDC3B, FOLR1, FOLR2, FOLR3, FRK, FSD1, FST, GAMT, GCHFR, GGH, GJA3,
GLS2, GPC4, GPR37, GRB14, GSN, GULP1, HHEX, HIPK2, HLA-DQB1, HLA-DQB2, HOXB8, HSD17B1, HSPA5, ICA1L, IDH1, IGF2, IGF2BP2, IL18R1, IL1R1, IL1R2, ITGAV, ITGB8, JMY, KCNK1, KITLG,
KLF12, KLF5, KLHL5, KLK10, KRT6A, KRT6B, KRT6C, LAMC2, LARP1B, LDLR, LHFPL6, LMO2, LONRF2, LPCAT2, LRATD2, LRCH1, LRIG1, LRRC1, LTF, LY96, LYPD1, MAGI1, MAGOH, MAN1A2, MAP1B,
MARCKS, MARK1, MBD2, MCTP2, MET, MFHAS1, MLLT11, MLLT3, MON2, MVB12B, MYB, NCOA7, NDRG4, NRG1, OSBPL11, OSBPL6, PALLD, PARP8, PBX2, PCOLCE2, PDGFC, PELI1, PFN2, PGAP1, PHACTR2,
PHF20L1, PHF21A, PHF8, PHKA1, PIKFYVE, PITPNC1, PIWIL1, PLA2G10, PLCB1, PNMA1, POFUT3, POGLUT3, PPM1K, PPP1R14C, PPP2R1B, PPP3CC, PRDM1, PRDM11, PRIM2, PRKAR2B, PRKCA, PROS1, PTGER4, PTPN4, PXK,
RAB28, RAB39B, RAB3GAP1, RASA2, RASL11A, RC3H2, REEP2, RFX3, RGCC, RGS7, RIMBP2, RIMKLB, RNASE1, RNASE4, RNF121, ROR2, RP2, RPS6KA3, RRN3, RRN3P2, SATB1, SCG2, SERAC1, SERPINB3, SERPINB4,
SESTD1, SETD5, SGCE, SGPP2, SH3BGRL, SIK2, SIPA1L2, SIRT4, SLC12A2, SLC25A40, SLC39A7, SLC39A8, SLC7A11, SLPI, SOCS1, SOX2, SPINK1, SPP1, SRI, SSBP2, ST3GAL5, ST6GAL1, ST6GALNAC3, STK33, STK38L,
STOM, STX11, SULT2B1, SVIL, SYNE2, TAF9B, TCF7L2, TENT5A, TGFB3, TGFBR2, THRB, TIAM2, TLE2, TMEM25, TMTC3, TNFRSF18, TP53INP2, TRAK1, TSLP, TTBK2, TUBB2B, TXNRD1, UBE2E1, UGT1A6, UPRT,
USP33, USP54, VDAC2, VLDLR, VPS13B, VWF, WARS1, WNK4, WSB2, XPR1, ZDHHC11, ZDHHC11B, ZNF451, ZNF462, ZSCAN5A, ZSCAN5B, ZSCAN5C, ZSCAN5DP, ZXDA, ZXDB
